Organism: Homo sapiens
Source: KEA3, KinomeScan library
Content: kinases bound by a drug in KINOMEscan assays

Kinases bound (29):
- ALK (ALK receptor tyrosine kinase)
- CAMK1D (calcium/calmodulin dependent protein kinase ID)
- CAMK2A (calcium/calmodulin dependent protein kinase II alpha)
- CAMK2G (calcium/calmodulin dependent protein kinase II gamma)
- CAMKK2 (calcium/calmodulin dependent protein kinase kinase 2)
- CLK1 (CDC like kinase 1)
- CLK2 (CDC like kinase 2)
- DAPK1 (death associated protein kinase 1)
- DAPK3 (death associated protein kinase 3)
- DCLK1 (doublecortin like kinase 1)
- DCLK2 (doublecortin like kinase 2)
- FER (FER tyrosine kinase)
- GAK (cyclin G associated kinase)
- IGF1R (insulin like growth factor 1 receptor)
- INSRR (insulin receptor related receptor)
- JAK1 (Janus kinase 1)
- KPCD3
- MYLK (myosin light chain kinase)
- PLK1 (polo like kinase 1)
- PLK3 (polo like kinase 3)
- PTK2 (protein tyrosine kinase 2)
- PTK2B (protein tyrosine kinase 2 beta)
- RPS6KA1 (ribosomal protein S6 kinase A1)
- RPS6KA2 (ribosomal protein S6 kinase A2)
- RPS6KA6 (ribosomal protein S6 kinase A6)
- SLK (STE20 like kinase)
- STK10 (serine/threonine kinase 10)
- STK33 (serine/threonine kinase 33)
- TTK (TTK protein kinase)

Set: NPK76-II-72-1
